GO term: regulation of cytoplasmic translational fidelity
Species: Macaca mulatta
Database: Gene Ontology annotations
Description: Any process that modulates the ability of the cytoplasmic translational apparatus to interpret the genetic code.
Identifier: GO:0140018
Parent terms: is a regulation of translational fidelity; is a regulation of cytoplasmic translational elongation
Aspect: biological process
Evidence codes: IEA electronic annotation

Genes annotated directly (1):
- AARS1 (alanyl-tRNA synthetase 1): involved in, IEA
